# Vulvar Squamous Tumor

Organism: Homo sapiens
Source: miEAA, HMDD precursor

microRNAs (4):
- hsa-mir-191
- hsa-mir-423
- hsa-mir-425
- hsa-mir-93
